caffeine metabolism
Homo sapiens, Harmonizome dataset KEGG Pathways

Link: http://www.genome.jp/kegg/pathway/hsa/hsa00232.html
Set type: pathway
Association: protein-pathway associations from curated pathways
Measurement: association by literature curation

Genes (7):
- XDH (xanthine dehydrogenase)
- CYP1A2 (cytochrome P450 family 1 subfamily A member 2)
- NAT2 (N-acetyltransferase 2)
- CYP2A6 (cytochrome P450 family 2 subfamily A member 6)
- NAT1 (N-acetyltransferase 1)
- CYP2A7 (cytochrome P450 family 2 subfamily A member 7)
- CYP2A13 (cytochrome P450 family 2 subfamily A member 13)
